microRNA set: nuclear estrogen receptor binding (GO:0030331)
Species: Mus musculus
Database: miEAA, GO Annotations indirect mature

microRNAs (133):
- mmu-let-7b-5p
- mmu-miR-103-3p
- mmu-miR-105
- mmu-miR-10a-5p
- mmu-miR-10b-5p
- mmu-miR-1188-5p
- mmu-miR-1192
- mmu-miR-1199-5p
- mmu-miR-124-3p
- mmu-miR-125b-1-3p
- mmu-miR-1264-3p
- mmu-miR-126a-3p
- mmu-miR-129-5p
- mmu-miR-133b-3p
- mmu-miR-136-5p
- mmu-miR-140-5p
- mmu-miR-146a-5p
- mmu-miR-148a-3p
- mmu-miR-148b-3p
- mmu-miR-149-5p
- mmu-miR-150-5p
- mmu-miR-152-3p
- mmu-miR-155-5p
- mmu-miR-15a-5p
- mmu-miR-15b-5p
- mmu-miR-16-5p
- mmu-miR-17-5p
- mmu-miR-185-5p
- mmu-miR-1906
- mmu-miR-1907
- mmu-miR-1928
- mmu-miR-195a-5p
- mmu-miR-1964-5p
- mmu-miR-1970
- mmu-miR-19b-3p
- mmu-miR-200a-3p
- mmu-miR-203-5p
- mmu-miR-208a-5p
- mmu-miR-216a-5p
- mmu-miR-221-3p
- mmu-miR-222-3p
- mmu-miR-24-3p
- mmu-miR-26b-5p
- mmu-miR-27a-3p
- mmu-miR-27b-3p
- mmu-miR-291a-3p
- mmu-miR-294-3p
- mmu-miR-295-3p
- mmu-miR-297a-5p
- mmu-miR-297b-3p
- mmu-miR-301b-3p
- mmu-miR-302a-3p
- mmu-miR-302b-3p
- mmu-miR-302d-3p
- mmu-miR-3072-3p
- mmu-miR-3073a-5p
- mmu-miR-3092-3p
- mmu-miR-3095-5p
- mmu-miR-30e-5p
- mmu-miR-3106-5p
- mmu-miR-3110-5p
- mmu-miR-322-5p
- mmu-miR-324-3p
- mmu-miR-329-3p
- mmu-miR-33-5p
- mmu-miR-331-3p
- mmu-miR-339-5p
- mmu-miR-340-5p
- mmu-miR-346-5p
- mmu-miR-3473a
- mmu-miR-3473b
- mmu-miR-3473c
- mmu-miR-34b-5p
- mmu-miR-3572-3p
- mmu-miR-362-3p
- mmu-miR-362-5p
- mmu-miR-363-5p
- mmu-miR-376a-3p
- mmu-miR-381-3p
- mmu-miR-425-5p
- mmu-miR-434-3p
- mmu-miR-449a-5p
- mmu-miR-465a-3p
- mmu-miR-465b-3p
- mmu-miR-465c-3p
- mmu-miR-466a-3p
- mmu-miR-466d-3p
- mmu-miR-466d-5p
- mmu-miR-466e-3p
- mmu-miR-466f
- mmu-miR-466f-3p
- mmu-miR-466i-3p
- mmu-miR-466i-5p
- mmu-miR-466k
- mmu-miR-466l-3p
- mmu-miR-466l-5p
- mmu-miR-466m-3p
- mmu-miR-466n-3p
- mmu-miR-466o-3p
- mmu-miR-467g
- mmu-miR-495-3p
- mmu-miR-497a-5p
- mmu-miR-501-5p
- mmu-miR-503-5p
- mmu-miR-5098
- mmu-miR-5112
- mmu-miR-5114
- mmu-miR-5125
- mmu-miR-5127
- mmu-miR-539-3p
- mmu-miR-546
- mmu-miR-590-3p
- mmu-miR-599
- mmu-miR-665-3p
- mmu-miR-666-3p
- mmu-miR-669f-3p
- mmu-miR-669m-3p
- mmu-miR-680
- mmu-miR-690
- mmu-miR-696
- mmu-miR-697
- mmu-miR-706
- mmu-miR-741-3p
- mmu-miR-742-3p
- mmu-miR-743a-3p
- mmu-miR-743b-3p
- mmu-miR-758-3p
- mmu-miR-7a-5p
- mmu-miR-7b-5p
- mmu-miR-873a-5p
- mmu-miR-876-3p
- mmu-miR-882
- mmu-miR-9-5p
